Organism: Homo sapiens
Source: miEAA, NPInter mature

microRNAs (1):
- hsa-miR-30b-3p

microRNA set: CXXC4
